Organism: Rattus norvegicus
Source: Alliance of Genome Resources disease annotations
Evidence codes: IEA electronic annotation

Associated genes (1):
- Fgfr2 (fibroblast growth factor receptor 2): implicated via orthology, IEA based on FGFR2 (Hsa)

Disease: Antley-Bixler syndrome without disordered steroidogenesis
An Antley-Bixler syndrome that has material basis in heterozygous mutation in a fibroblast growth factor receptor gene, FGFR2, on chromosome 10q26 and is an exclusively skeletal form of Antley-Bixler syndrome.
Identifier: DOID:0081290
Synonyms: ABS2; Antley-Bixler syndrome without genital anomalies or disordered steroidogenesis
Parent terms: is a autosomal dominant disease; is a Antley-Bixler syndrome
